Organism: Danio rerio
Source: Gene Ontology annotations
Aspect: biological process
Evidence codes: IMP mutant phenotype

Genes annotated directly (1):
- pam (peptidylglycine alpha-amidating monooxygenase): acts upstream of or within, IMP PMID:29540787

GO term: ciliary transition zone assembly
The aggregation, arrangement and bonding together of a set of components to form a ciliary transition zone.
Identifier: GO:1905349
Synonyms: cilial transition zone assembly; cilial transition zone formation; ciliary transition zone formation; cilium transition zone assembly; cilium transition zone formation
Parent terms: is a cellular component assembly; part of cilium assembly
